mir-103
Gallus gallus, miEAA, miRBase Family precursor

microRNAs (3):
gga-mir-103-1, gga-mir-103-2, gga-mir-107
